Organism: Caenorhabditis elegans
Source: WormEnrichr library GO Molecular Function AutoRIF Predicted zscore
Set type: genes predicted for the term from their co-expression with genes already linked to it

Genes (200):
aat-5 abts-3 acy-2 aex-3 aexr-3 amt-3 apt-9 arcp-1 arrd-17 arrd-6 atln-2 avr-14 bug-1 C26D10.6 C34B4.3 cab-1 cah-2 cah-6 cal-4 camt-1 ccb-1 cdka-1 cdkl-1 ceh-18 cest-19
cha-1 che-12 cho-1 cka-2 ckr-2 clh-2 clip-1 cmk-1 cpna-5 daf-37 dgk-1 dgk-5 DH11.5 dmsr-1 dmsr-8 dop-1 dop-2 dop-3 dop-5 dyc-1 egl-2 egl-47 egl-8 exp-2 F10E7.9
F19C6.3 F20D6.8 F21D12.3 F28E10.1 F32B5.7 F54G2.1 flp-9 frm-3 frm-8 frpr-9 gar-1 gar-2 gbb-1 gbb-2 glb-24 glb-25 glc-3 glr-5 gnrr-4 gpa-7 gpcp-1 H01G02.3 H10E21.5 hif-1 ida-1
ilcr-1 inx-1 jip-1 jnk-1 jph-1 K05F1.6 kcc-2 kcnl-1 kin-1 kin-29 klu-1 kvs-1 kvs-3 lec-3 lev-10 lgc-39 lgc-46 lgc-56 lgc-57 lim-9 lite-1 madd-4 marc-5 mec-1 mec-2
mfsd-6 mgl-3 mpz-1 nca-2 ncx-4 nep-11 nep-21 nep-26 nhr-1 nlp-13 nlp-14 nlp-8 npr-16 npr-2 npr-29 npr-3 nrsn-1 nrx-1 nssp-63 nssp-70 pde-1 pde-3 pde-4 pdf-1 pdfr-1
pghm-1 pitp-1 plc-1 pll-1 prhg-1 ptl-1 qui-1 R13H4.5 rab-3 rab-37 rbf-1 rga-6 rgs-3 rgs-6 rpy-1 saeg-1 sbt-1 seb-3 shk-1 shl-1 shw-1 sipa-1 snn-1 snt-1 snt-3
snt-4 sol-1 srsy-2 ssr-2 sto-2 sto-6 sue-1 syd-1 T06F4.1 T10G3.8 T12A7.2 T13H5.1 T28D6.5 tag-180 tax-6 tbc-16 tmc-1 tom-1 tpa-1 tpan-1 trk-1 trp-1 twk-17 twk-29 twk-43
tyra-3 unc-1 unc-10 unc-103 unc-104 unc-13 unc-14 unc-17 unc-18 unc-2 unc-36 unc-41 unc-43 unc-47 unc-49 unc-58 unc-7 unc-77 unc-79 unc-80 unc-9 VM106R.1 W05H12.1 ZC581.9 ZK265.7

Gene set: ion antiporter activity (GO:0099516)
